Acinar cell, Pancreatic duct
Mus musculus, CellMarker 2.0

Cell Ontology: CL:0000622
Papers: Single-cell transcriptome analysis defines heterogeneity of the murine pancreatic ductal tree. eLife 2021 (PMID 34009124)
Tissue: Pancreatic duct
Condition: normal

Marker genes (1):
- Pnliprp1 (pancreatic lipase related protein 1): experiment (PMID 34009124)
